tRNA pseudouridine synthesis
Bos taurus, Gene Ontology annotations

The intramolecular conversion of uridine to pseudouridine in a tRNA molecule.

Identifier: GO:0031119
Parent terms: is a pseudouridine synthesis; is a tRNA modification
Child terms with annotated genes: mitochondrial tRNA pseudouridine synthesis (2)
Aspect: biological process
Evidence codes: IBA biological aspect of ancestor; IEA electronic annotation; ISS sequence or structural similarity

Genes annotated directly (7):
- PUS1 (pseudouridine synthase 1): involved in, IEA; IBA
- PUS10 (pseudouridine synthase 10): involved in, IBA; IEA
- PUS3 (pseudouridine synthase 3): involved in, IBA; IEA; ISS
- PUS7 (pseudouridine synthase 7): involved in, IEA; ISS
- RPUSD1 (RNA pseudouridine synthase domain containing 1): involved in, IEA; ISS
- RPUSD2 (RNA pseudouridine synthase domain containing 2): involved in, IEA
- TRUB1 (TruB pseudouridine synthase family member 1): involved in, IEA

Further genes annotated to more specific terms (2):
- RPUSD4 (RNA pseudouridine synthase D4)
- TRUB2 (TruB pseudouridine synthase family member 2)
